Organism: Homo sapiens
Source: ChEA3 tissue library, endocrine glands
Content: genes co-expressed with the factor in samples of this tissue

Co-expressed genes (300):
SLC71A2 ZNF653 CCDC9 ACVR1B ELOVL2 CHD3 PLA2G4A TLX2 LMTK2 LRFN5 CCDC136 CCDC86 SGK1 GLRB OSGIN2 ZNF142 PTN RXRA IRX3 EPN3 PLEKHF1 BEGAIN SYNGR3 ZNRF2P1 CD109
COL26A1 CEP131 ZNF823 SPTBN2 STX19 TINF2 KL CASR ZMYND15 RARRES2 SPOCK3 DCAF12L2 STK38L REPIN1 TDRKH ENPEP KRABD3 SLC17A5 EPOP CRACD PIK3C2G RETREG1 PTPN23 ADAM23 LAMA3
FAM107B SEPTIN5 PRPH2 ACSL3 NUCB2 SMKR1 EPHA7 TM4SF5 FBLN1 RP11-407N17.3 C10orf71 EMX1 DCAF15 SPAG1 GREM2 SLC36A1 HMCES NRG2 ZNF775 AKR1C3 SLC7A8 ENAH B4GALNT4 POU2F3 SETD1B
LMTK1 NCKIPSD MIR1199 SV2A RNF217 EIF2AK1 PLP1 RAPGEF5 GPR162 PDE4A STBD1 FOXJ2 SOS2 FRMPD4 RAB11FIP5 FUCA2 HMGXB3 SPTBN4 PIEZO1 B4GALNT3 INPP1 NCOR2 NDOR1 PLA1A MYO5A
FGF19 SYNGAP1 SLC6A8 SIX1 GMIP GUCY1B1 PCDHAC1 GATA3 CCDC181 N4BP3 DCTN1 MSX2 GCNT1 CIC UGDH AC004985.12 CADM4 ANO8 CAB39L DNAH11 PRLR PYGO1 PITPNM2 TMEM72 ANKRD34B
DMRT2 PRKRIP1 WNK2 SPTB SEMA6C PHTF2 CLTRN MPP2 IPMK GPR160 PVALB PRPS2 GPT PCDHAC2 PGM5P4 NOP9 PLXNA1 IQSEC2 SYCP2L SLC7A7 PPM1H OCRL TPSP2 KAT2B PKN1
LRRC61 LYNX1 NPM2 CHRNA4 HSD17B14 ANKRD13B ATP7B COL4A6 RTN1 BSPRY SREBF2 NAA50 DAPK3 BCORL1 VMO1 MORN5 MGAT4A TNFRSF21 MICOS10-NBL1 PLCB1 TBL3 CD2AP PAX1 MICAL1 LRP10
ENTREP2 CXCL16 PDGFC PPP1CB HABP4 EPB41L3 CBLC ARHGAP44 INO80B ZBED10P RP11-40A7.2 SLC4A2 ABLIM3 PPP1R12C RTN2 TOM1L1 SHC2 PLAT NLRP5 SGPP2 KIFC2 ZNF446 WBP2 MEF2D CD4
RIN3 TBKBP1 TIGD6 UPRT PLCL1 NFIC HCN3 SELL PPME1 FAM131B ABTB1 RIMS3 MBP TNFSF10 AC013461.1 GCM2 PKD1P1 TRIM62 CDH24 H1-0 CACNG6 KIF1C CLASRP ZFPM1 NPY4R2
EPHA1 FOXL2 RET SLC39A2 ZBTB17 MAN2B1 AC004381.6 SRCAP MAP3K3 TEX14BP MSS51 DGKZ CNNM3 KIF13B GAD1 BRSK1 TOM1 PIP4K2C PGAP6 KCTD17 BICRA BATF CTIF ABHD8 BX842568.1
DIRAS1 CLIP1 MT-ATP8 NSMF FAM25C ADCY3 TRIM9 TOR1AIP1 ACTN4 PRRG2 LOC102723475 CBFB SIN3B ARHGEF37 KMT2B NEURL3 WWP1 KCNQ4 FRAT1 RFC1 C1GALT1 SIX2 GLS CFAP95 PHKA1
ABCG4 GUCY1A1 CYB561 PPTC7 GJA3 RAB15 MLLT6 SLC38A12 MICALL1 RCBTB1 ANXA7 USP35 INTS1 GCGR HCAR1 ADGRB1 TEAD2 RELB AGPS PPY KLF11 SPIRE1 KLF17P2 C1orf226 LEMD3

Transcription factor: GATA2 (GATA binding protein 2)
